microRNA set: Zfhx3
Species: Mus musculus
Database: miEAA, NPInter mature

microRNAs (3):
- mmu-miR-194-5p
- mmu-miR-708-3p
- mmu-miR-362-3p
